# Histocompatibility complex (HLA)

Organism: Homo sapiens
Source: HGNC gene groups

The major histocompatibility complex ( MHC ) is a set of cell surface molecules encoded by a large gene family in all vertebrates. MHC molecules mediate interactions of leukocytes, also called white blood cells (WBCs), which are immune cells, with other leukocytes or body cells. MHC determines compatibility of donors for organ transplant as well as one's susceptibility to an autoimmune disease via crossreacting immunization.

Members (44):
- HLA-A (major histocompatibility complex, class I, A)
- HLA-B (major histocompatibility complex, class I, B)
- HLA-C (major histocompatibility complex, class I, C)
- HLA-DMA (major histocompatibility complex, class II, DM alpha)
- HLA-DMB (major histocompatibility complex, class II, DM beta)
- HLA-DOA (major histocompatibility complex, class II, DO alpha)
- HLA-DOB (major histocompatibility complex, class II, DO beta)
- HLA-DPA1 (major histocompatibility complex, class II, DP alpha 1)
- HLA-DPA2 (major histocompatibility complex, class II, DP alpha 2 (pseudogene))
- HLA-DPA3 (major histocompatibility complex, class II, DP alpha 3 (pseudogene))
- HLA-DPB1 (major histocompatibility complex, class II, DP beta 1)
- HLA-DPB2 (major histocompatibility complex, class II, DP beta 2 (pseudogene))
- HLA-DQA1 (major histocompatibility complex, class II, DQ alpha 1)
- HLA-DQA2 (major histocompatibility complex, class II, DQ alpha 2)
- HLA-DQB1 (major histocompatibility complex, class II, DQ beta 1)
- HLA-DQB2 (major histocompatibility complex, class II, DQ beta 2)
- HLA-DQB3 (major histocompatibility complex, class II, DQ beta 3)
- HLA-DRA (major histocompatibility complex, class II, DR alpha)
- HLA-DRB1 (major histocompatibility complex, class II, DR beta 1)
- HLA-DRB2 (major histocompatibility complex, class II, DR beta 2 (pseudogene))
- HLA-DRB3 (major histocompatibility complex, class II, DR beta 3)
- HLA-DRB4 (major histocompatibility complex, class II, DR beta 4)
- HLA-DRB5 (major histocompatibility complex, class II, DR beta 5)
- HLA-DRB6 (major histocompatibility complex, class II, DR beta 6 (pseudogene))
- HLA-DRB7 (major histocompatibility complex, class II, DR beta 7 (pseudogene))
- HLA-DRB8 (major histocompatibility complex, class II, DR beta 8 (pseudogene))
- HLA-DRB9 (major histocompatibility complex, class II, DR beta 9 (pseudogene))
- HLA-E (major histocompatibility complex, class I, E)
- HLA-F (major histocompatibility complex, class I, F)
- HLA-G (major histocompatibility complex, class I, G)
- HLA-H (major histocompatibility complex, class I, H (pseudogene))
- HLA-J (major histocompatibility complex, class I, J (pseudogene))
- HLA-K (major histocompatibility complex, class I, K (pseudogene))
- HLA-L (major histocompatibility complex, class I, L (pseudogene))
- HLA-N (major histocompatibility complex, class I, N (pseudogene))
- HLA-P (major histocompatibility complex, class I, P (pseudogene))
- HLA-S (major histocompatibility complex, class I, S (pseudogene))
- HLA-T (major histocompatibility complex, class I, T (pseudogene))
- HLA-U (major histocompatibility complex, class I, U (pseudogene))
- HLA-V (major histocompatibility complex, class I, V (pseudogene))
- HLA-W (major histocompatibility complex, class I, W (pseudogene))
- HLA-X (major histocompatibility complex, class I, X (pseudogene))
- HLA-Y (major histocompatibility complex, class I, Y (pseudogene))
- HLA-Z (major histocompatibility complex, class I, Z (pseudogene))

Identifier: HGNC group 588
